Organism: Homo sapiens
Source: ChEA3 tissue library, ovary
Content: genes co-expressed with the factor in samples of this tissue

Co-expressed genes (300):
ZBTB20, SERPING1, PATJ, CFI, GLUL, SELENBP1, TOR1AIP2, TMEM98, ENPP5, TULP4, ARID5B, VSIG4, FOXO3, RNASE1, ZKSCAN1, PAIP2B, SSBP2, ESR1, KMT2C, FRMD4B, NYNRIN, OCLN, UBN2, VWA5A, UBXN10,
CX3CR1, INO80D, CLU, FOLR1, ZFP36L2, NPC2, FMOD, LY86, FCER1G, C1orf162, RGS1, VTCN1, TMPRSS3, CASP1, CD74, NAALADL2, TMT1A, PTGFRN, HLA-DMA, CEP68, IRF9, ATF7IP, TM6SF1, GPNMB, GPR84,
STAT2, SFT2D2, PTEN, SNX27, TLK1, NFIB, RFX3, SCGB1D1, ETV6, IGSF6, ALDH6A1, MS4A4A, RNF152, PAN3, ASH1L, RO60, IFT172, CYBB, PTGS1, GPR34, CIMAP3, ACTR3C, PHC3, CCL3L1, ELF3,
RP11-129G17.2, C2, ARHGEF3, PLEK, TSPYL1, CXADR, RP11-184J23.2, HLA-DPB1, FAAH2, HLA-DRA, CFAP90, SGPL1, A2M, BLNK, ZNF704, SLC30A4, PLXDC2, GIMAP4, PUM1, ZNF33A, ACVR2A, IFITM3, EHF, MYLIP, RASEF,
SUSD6, KIAA1217, SOSTDC1, ARID2, GZMK, CCL4, PHACTR1, KCTD12, FOXP1, CCL3, HTR3A, PPP1R9A, TRBV7-9, HLA-DQB1, AKAP9, TRBV27, GALM, HLA-DOA, SCP2, MGP, ST6GAL1, STEAP2, TBL1XR1, CHRNA6, ZNF808,
BROX, PLEKHG1, USP4, RNF24, MPZL2, DNALI1, TREM2, LPP, AQP9, TMEM59, GLYATL2, ZNF737, SLC40A1, TRIM38, RBM23, PNRC1, MAST4, IGF1, SYNE2, BTN3A1, MAGEH1, IRF2BP2, PPP1CB, DCUN1D3, NUDT3,
CAPSL, SERINC5, TNRC6B, AR, FAM110B, TC2N, AGO3, RCAN3, AIF1, ALDH5A1, RNASE6, CYP4B1, CCL4L2, CALCRL, TEKT1, FAM76A, BPIFB3, ARFGEF3, MSR1, RP11-311B14.1, CD14, TRAF3IP2, LCP1, IFI30, TOB1,
MS4A6A, KLHL24, SEMA5A, CFAP276, RC3H1, CYBRD1, BAZ2B, ZNF880, TRBV4-1, APOL4, CLEC5A, RARRES2, SLC15A2, HIVEP1, EGFL6, SH3YL1, GDAP2, KMT2E, MORN5, AP000769.1, DIPK2A, ADNP, TCF4, SESN3, VRK3,
F11R, TNFSF13, DOK5, KIDINS220, ZNF91, CD4, TLR7, H6PD, ZNF426, CREBRF, ELAPOR1, N4BP2L1, PCMTD2, ABCA1, USP54, CTSB, ZNF160, RASSF9, SLC30A7, CIMIP1, C1R, SULF1, RSBN1L, B2M, SDCCAG8,
ZNF354B, HIPK3, OLFML3, C4A, CRYBB1, ANKRD45, LONP2, STON1, TASL, IRF6, SELENOP, GPBP1L1, HLA-DRB1, RTL10, SOX4, GBP2, NCMAP, PER2, ACTBP6, BTN3A3, ZNF649, CUX1, PIAS2, PBX1, MACF1,
PACRG, GRIK3, VPS13D, LGR6, ALDH1A2, SYNDIG1, HLA-DRB4, ZNF483, RP11-352E6.2, ZBED6, MED28, CYP39A1, GPR183, CNOT4, PPM1K, POU2F1, MARVELD2, CTSS, FCGR1A, ZBTB37, VPS35L, SRGAP3, MSLN, KDR, CFAP126,
PRUNE2, FAIM2, CD200, STON2, HIBCH, TMEM231, TGIF2, MFAP4, TMBIM4, ZNF791, ZNF331, NDRG2, SYK, ZNF490, TOGARAM1, ZNF468, DCUN1D1, ELK4, PEAK1, SAMD12, EIF4A2, C5AR1, ST8SIA4, FAM13C, RPL7L1P2

Transcription factor: NFIA (nuclear factor I A)
